aspartic-type endopeptidase activity
Sus scrofa, Gene Ontology annotations

Catalysis of the hydrolysis of internal, alpha-peptide bonds in a polypeptide chain by a mechanism in which a water molecule bound by the side chains of aspartic residues at the active center acts as a nucleophile.

Identifier: GO:0004190
Synonyms: aspartic endopeptidase activity
Parent terms: is a endopeptidase activity; is a aspartic-type peptidase activity
Child terms with annotated genes: aspartic endopeptidase activity, intramembrane cleaving (8)
Aspect: molecular function
Evidence codes: IBA biological aspect of ancestor; IEA electronic annotation

Genes annotated directly (2):
- NRIP2 (nuclear receptor interacting protein 2): enables, IBA
- PIP (prolactin induced protein): enables, IBA

Genes annotated directly: enables, IEA; IBA (24):
A0A287AQB5, BACE1, BACE2, CTSD, CYM, DDI1, LOC100522849, LOC100523770, LOC100523945, LOC100524130, LOC100524300, LOC100524479, LOC100524786, LOC100737419, LOC110259249, LOC110259250, NAPSA, NRIP3, PAG6, PGA5, PGB, PPAG3, Q29078, REN

Genes annotated directly: enables, IEA (10):
- CASP3 (caspase 3)
- A0A5G2RLT5
- PSEN1 (presenilin 1)
- PGC (progastricsin)
- SPPL2C (signal peptide peptidase like 2C)
- PSEN2 (presenilin 2)
- F8S321
- ASPRV1 (aspartic peptidase retroviral like 1)
- CASP7 (caspase 7)
- RSC1A1 (regulator of solute carriers 1)

Further genes annotated to more specific terms (5):
- HM13 (histocompatibility minor 13)
- NCSTN (nicastrin)
- SPPL2A (signal peptide peptidase like 2A)
- SPPL2B (signal peptide peptidase like 2B)
- SPPL3 (signal peptide peptidase like 3)
